Relations of Homo sapiens SDC3 in curated interaction databases, through Pathway Commons

SDC3 interacts with AGR2 (BioGRID) [PMID 32296183]; AMFR (BioGRID) [PMID 28675297]; ARL13B (BioGRID) [PMID 27880917]; ARRB1 (IntAct/BioGRID) [PMID 17620599]; ARRB2 (IntAct/BioGRID) [PMID 17620599]; ATP2B1 (BioGRID) [PMID 28675297]; ATXN10 (BioGRID) [PMID 28675297]; BAG6 (BioGRID) [PMID 28675297]; BCAR1 (BioGRID) [PMID 11278335]; C1orf226 (BioGRID) [PMID 27880917]; C5orf15 (BioGRID) [PMID 28675297]; CALR (BioGRID) [PMID 28675297]; CAND1 (BioGRID) [PMID 28675297]; CAND2 (BioGRID) [PMID 28675297]; CANX (BioGRID) [PMID 28675297]; CASK (HPRD) [PMID 10460248, 11356864]; CKAP4 (BioGRID) [PMID 28675297]; CMTM7 (BioGRID) [PMID 32296183]; CNKSR1 (BioGRID) [PMID 34187934]; COL5A1 (HPRD) [PMID 11751872]; CORO1C (BioGRID) [PMID 28330616]; CPT1A (BioGRID) [PMID 28675297]; CRK (BioGRID) [PMID 12837766]; CSE1L (BioGRID) [PMID 28675297]; CSK (BioGRID/HPRD) [PMID 9553134].
SDC3 interacts with CTTN (BioGRID/HPRD) [PMID 9553134]; CUX1 (HPRD) [PMID 8662884]; DDOST (BioGRID) [PMID 28675297]; DHPS (BioGRID) [PMID 25416956]; DNAJB11 (BioGRID) [PMID 28675297]; EFNB2 (IntAct/BioGRID) [PMID 28514442]; EGFR (BioGRID) [PMID 28065597]; EPHB4 (HPRD) [PMID 9388509]; ERBB2 (BioGRID) [PMID 28065597]; ERBB3 (BioGRID) [PMID 28065597]; ERBB4 (BioGRID) [PMID 28065597]; EXOC3 (BioGRID) [PMID 27880917]; EXOC8 (BioGRID) [PMID 28675297]; FAF2 (BioGRID) [PMID 28675297]; FANCI (BioGRID) [PMID 28675297]; FAR1 (BioGRID) [PMID 28675297]; FARP1 (BioGRID) [PMID 35271311]; FGF2 (BioGRID/HPRD) [PMID 8344959, 16982797]; FYN (BioGRID/HPRD) [PMID 9553134]; GANAB (BioGRID) [PMID 28675297]; GCN1 (BioGRID) [PMID 28675297]; GET4 (BioGRID) [PMID 28675297]; GHR (BioGRID) [PMID 12907755]; GLUD1 (BioGRID) [PMID 28675297]; GPX8 (BioGRID) [PMID 28675297].
SDC3 interacts with HADHA (BioGRID) [PMID 33961781]; HNRNPL (BioGRID) [PMID 28611215]; ILKAP (BioGRID) [PMID 28330616]; IPO5 (BioGRID) [PMID 28675297]; IPO7 (BioGRID) [PMID 28675297]; ITGB4 (BioGRID) [PMID 20181947]; KCNJ2 (BioGRID) [PMID 32296183]; KRTAP1-1 (BioGRID) [PMID 32296183]; KRTAP1-3 (BioGRID) [PMID 32296183]; KRTAP10-3 (BioGRID) [PMID 25416956, 25910212, 26871637]; KRTAP10-8 (BioGRID) [PMID 25416956]; KRTAP2-3 (BioGRID) [PMID 26871637, 32296183]; KRTAP2-4 (BioGRID) [PMID 26871637, 32296183]; KRTAP4-2 (BioGRID) [PMID 26871637]; KRTAP5-7 (BioGRID) [PMID 32296183]; KRTAP5-9 (IntAct/BioGRID) [PMID 25416956, 25910212, 26871637, 31515488]; KRTAP9-2 (BioGRID) [PMID 32296183]; LANCL1 (BioGRID) [PMID 28330616]; LCE3D (BioGRID) [PMID 32296183]; LCK (BioGRID) [PMID 12837766]; LEMD3 (BioGRID) [PMID 28675297]; LGALS3 (BioGRID) [PMID 28675297]; LIG3 (BioGRID) [PMID 28330616]; LMAN1 (BioGRID) [PMID 28675297]; LRP6 (BioGRID) [PMID 27880917].
SDC3 interacts with MAPT (IntAct) [PMID 35063084]; MCRIP1 (BioGRID) [PMID 28330616]; MDK (HPRD) [PMID 9089390]; MLH1 (BioGRID) [PMID 20706999]; MMP14 (BioGRID) [PMID 28675297]; MON2 (BioGRID) [PMID 28675297]; MTM1 (BioGRID) [PMID 28675297]; MYZAP (BioGRID) [PMID 33961781]; NBEA (BioGRID) [PMID 27880917]; NF1 (HPRD) [PMID 11356864]; NGLY1 (BioGRID) [PMID 28675297]; NOS1AP (BioGRID) [PMID 27880917]; NPLOC4 (BioGRID) [PMID 28675297]; P4HB (BioGRID) [PMID 28675297]; PDIA3 (BioGRID) [PMID 28675297]; PLN (BioGRID) [PMID 32296183]; POLR2M (BioGRID) [PMID 33961781]; PTN (HPRD) [PMID 8175719]; PTPRO (BioGRID) [PMID 28675297]; PXN (BioGRID) [PMID 11278335]; RAB11FIP1 (BioGRID) [PMID 27880917]; RAB11FIP5 (BioGRID) [PMID 27880917]; RALGAPA1 (BioGRID) [PMID 27880917]; RALGAPB (BioGRID) [PMID 27880917]; RICTOR (BioGRID) [PMID 27880917].
SDC3 interacts with RPS4Y1 (BioGRID) [PMID 33961781]; SDC1 (IntAct/DIP) [PMID 18093920]; SDC2 (IntAct/DIP) [PMID 18093920]; SDC4 (IntAct/DIP) [PMID 18093920]; SDCBP (BIND) [PMID 11152476]; SLC35A1 (BioGRID) [PMID 32296183]; SLC3A2 (BioGRID) [PMID 28675297]; SMIM1 (BioGRID) [PMID 32296183]; SRP9 (BioGRID) [PMID 35271311]; TAB1 (BioGRID) [PMID 28675297]; TELO2 (BioGRID) [PMID 28675297]; TFRC (BioGRID) [PMID 28675297]; TIAM1 (IntAct/DIP) [PMID 23395182]; TMEM14C (BioGRID) [PMID 32296183]; TMEM165 (BioGRID) [PMID 28675297]; TMEM192 (BioGRID) [PMID 28675297]; TMEM218 (BioGRID) [PMID 32296183]; TNPO1 (BioGRID) [PMID 28675297]; TRPV2 (IntAct) [PMID 29719613]; TUBA1A (BioGRID/HPRD) [PMID 9553134]; TUBB (BioGRID/HPRD) [PMID 9553134]; TUBB2A (BioGRID) [PMID 9553134]; UBAC2 (BioGRID) [PMID 28675297]; UBE3C (BioGRID) [PMID 28675297]; UGGT1 (BioGRID) [PMID 28675297].
SDC3 interacts with VCP (BioGRID) [PMID 28675297]; XPO1 (BioGRID) [PMID 28675297]; XPO5 (BioGRID) [PMID 28675297]; XPOT (BioGRID) [PMID 28675297].